# nucleosome array spacer activity

Organism: Rattus norvegicus
Source: Gene Ontology annotations
Aspect: molecular function
Evidence codes: IBA biological aspect of ancestor

A histone octamer slider activity that spaces nucleosomes along chromosomal DNA. This activity is involved in assembling chromatin in uniform nucleosome arrays to regulate transcription by RNA polymerases I, II, and III, as well as DNA replication, recombination and repair.

Genes annotated directly (3):
- Smarca4 (SWI/SNF related BAF chromatin remodeling complex subunit ATPase 4): enables, IBA
- Smarca5 (SNF2 related chromatin remodeling ATPase 5): enables, IBA
- Smarcad1 (SNF2 related chromatin remodeling ATPase with DExD box 1): enables, IBA

Identifier: GO:0140750
Synonyms: nucleosome array spacing activity
Parent terms: is a histone octamer slider activity
